Disease: Charcot-Marie-Tooth disease axonal type 2S
Species: Mus musculus
Database: Rat Genome Database disease ontology annotations
Description: A Charcot-Marie-Tooth disease type 2 that has material basis in homozygous or compound heterozygous mutation in the IGHMBP2 gene on chromosome 11q13.
Identifier: DOID:0110171
Synonyms: autosomal recessive axonal Charcot-Marie-Tooth type 2S; CHARCOT-MARIE-TOOTH DISEASE, AXONAL, AUTOSOMAL RECESSIVE, TYPE 2S; Charcot-Marie-Tooth disease type 2S; Charcot-Marie-Tooth neuropathy, type 2S; CMT2S
Parent terms: is a Charcot-Marie-Tooth disease type 2; is a autosomal recessive disease
Evidence codes: IAGP association of genotype and phenotype; ISO sequence orthology

Genes annotated directly (1):
- Ighmbp2 (immunoglobulin mu DNA binding protein 2): IAGP from MouseDO; ISO from OMIM; ISO from ClinVar PMID:11528396
